Organism: Drosophila melanogaster
Source: Alliance of Genome Resources disease annotations
Evidence codes: IEA electronic annotation

Associated genes (1):
- l(1)G0196 (lethal (1) G0196): implicated via orthology, IEA based on PPIP5K2 (Hsa)

Disease: autosomal recessive nonsyndromic deafness 100
An autosomal recessive nonsyndromic deafness characterized by prelingual onset of profound sensorineural deafness without vestibular involvement that has material basis in homozygous or compound heterozygous mutation in the PPIP5K2 gene on chromosome 5q21.1.
Identifier: DOID:0111638
Synonyms: autosomal recessive deafness 100; DFNB100; HEARING LOSS, AUTOSOMAL RECESSIVE 100; PPIP5K2-RELATED CONDITION
Parent terms: is a autosomal recessive nonsyndromic deafness
